Decreased Basophil Cell Number MP:0002607
Mus musculus, Enrichr library MGI Mammalian Phenotype Level 4 2024

Set type: genes associated with a phenotype
Resource: http://www.informatics.jax.org/

Genes (19):
- Got1 (glutamic-oxaloacetic transaminase 1, soluble)
- Cpa3 (carboxypeptidase A3, mast cell)
- Col4a3 (collagen, type IV, alpha 3)
- Bmal1 (basic helix-loop-helix ARNT like 1)
- Kit (Kit proto-oncogene receptor tyrosine kinase)
- Blnk (B cell linker)
- Tbk1 (TANK-binding kinase 1)
- Kcnj10 (potassium inwardly-rectifying channel, subfamily J, member 10)
- Pard3 (par-3 family cell polarity regulator)
- Il21r (interleukin 21 receptor)
- Kiss1r (KISS1 receptor)
- Galnt1 (polypeptide N-acetylgalactosaminyltransferase 1)
- Ube2b (ubiquitin-conjugating enzyme E2B)
- Il4 (interleukin 4)
- Chmp4c (charged multivesicular body protein 4C)
- Gadd45a (growth arrest and DNA-damage-inducible 45 alpha)
- Pycr2 (pyrroline-5-carboxylate reductase family, member 2)
- Ablim3 (actin binding LIM protein family, member 3)
- Pcdhb6 (protocadherin beta 6)
